# VSX2 (visual system homeobox 2)

Organism: Homo sapiens
Source: ChEA3 tissue library, lymphatic
Content: genes co-expressed with the factor in samples of this tissue

Co-expressed genes (300):
RP11-598O8.1, ZNF652P1, OR5P1P, SOHLH1, PRELID3BP3, RP11-12D5.5, RPL5P2, RP11-420H19.1, RP11-367O10.1, GCNT1P2, MTRF1LP1, HNRNPA1P58, RP11-18O15.1, AC012497.2, RPS2P39, OR5AP1P, RP1-102E24.6, BNIP3P38, RP11-115M14.1, OR14L1, RP11-438E8.2, ZNF736P6Y, AC068491.3, RP11-34P1.4, RP11-31K23.1,
RP11-1394O16.1, RPL35P8, RP11-331H13.1, PDCD5P1, RP11-302F12.4, EIF1P5, RPL23AP27, GAPDHP22, RP6-22P16.1, NIP7P2, ZNF92P2, CCNB1IP1P1, SLC25A51P3, RP1-140J1.4, AC108039.3, SUMO2P18, SAR1AP3, AC092159.1, RPL23P4, RP11-21C4.4, RP11-540B6.2, CICP7, RP11-478C1.8, KRT8P25, OR4K5,
RP11-511B7.1, OR5M11, RP11-175I17.6, SUMO2P6, AP000936.5, OR6T1, APOOP1, KB-1592A4.16, RP11-29O6.2, ARHGAP40, DPPA5P2, RPS18P1, YRDCP2, CTD-3187F8.7, RP11-451O13.1, RP11-201K10.3, AL590762.7, LDHAP1, SLC4A9, RP11-11C20.1, TREML1, GHC-210E9.2, RP11-436M15.1, RP11-476M19.1, RP11-162A23.5,
PTP4A1P1, PGDP1, RP11-582E3.5, TBL1Y, RPL5P26, RP11-816B4.1, HMGN2P41, HSPA8P19, RP11-57B24.1, TUBB8P4, RP4-591B8.2, RP11-346C16.1, RPL3P5, GYG1P1, HMGB3P17, MTCO1P19, GU182351.10, CTD-2024I7.1, RP11-409K15.1, MTHFD2P7, CASR, RP11-612J15.3, POM121L10P, RPL12P9, RP11-162D9.1,
RP11-789L4.1, AC009274.6, TMA16P1, FNTAP1, RP11-323I15.3, HIGD2B, RP5-967N21.7, RP11-39H3.1, RP11-735A19.2, RP4-789D17.4, HMHB1, AL022237.3, RP11-278L15.7, GS1-257G1.1, METTL8P1, TUBBP8, RP11-439I14.1, AKR1B1P4, RP11-155G15.3, DDX18P6, EEF1A1P7, RP11-363H12.1, RP11-540B6.3, CAPNS1P1, RP11-1166P10.7,
CHCHD2P3, PAX4, TNRC18P3, AC010900.2, RPL7AP73, SELENOWP1, PPIAP28, GALP, KCTD9P5, RP11-328J14.2, WBP1LP8, CLUHP11, GYG1P3, RPL5P20, RPL12P44, RP11-136H13.2, RP11-548B3.3, TMPOP2, GRIN1, RBPJP6, LYPLA1P3, OR56B4, CTB-2L9.1, RP1-172N19.4, RPL37P3,
RP1-15D7.1, RP11-565J7.1, CDK7P1, GZMB, MYL12BP1, ZNF602P, ILF2P2, RPSAP63, RP11-503I22.2, LHX1, SMARCE1P2, SRD5A3P1, RP11-347H15.5, RPS26P34, GOLGA8CP, GAPDHP32, RP1-161C16.1, CTD-3214H19.12, RPA2P2, LRRN3, KRT18P8, CTD-3107M8.2, RP11-561N12.1, LACC1, FKBP1B,
ETV3L, RP11-348M3.2, FAM181A, CYCSP23, RP11-114F3.5, RP11-344L21.1, RP11-295P9.2, SIGLECL1, UBA52P3, RP11-45P15.2, TUBB1P1, PPIAP6, RANP3, RP11-707G14.8, CNN2P1, RP11-574K11.27, RP11-8H2.1, CFL1P7, COX6B1P4, RP11-446E24.4, MTCO1P24, NOP56P3, RP11-507K13.6, CDH20, FCF1P10,
SPINK4, APOBEC4, CCNYL3, DUX4L17, AC024937.2, RPL24P2, MAGEB3, KRT8P22, CH17-333M13.1, DDX11L1, CTD-2349P21.1, IL26, PPIAP21, TEDDM1, RUMY3, BTF3P6, TIMM10, TUBB8P2, RPS2P1, RPL30P15, HMGN2P18, ANP32D, RP11-382H24.2, RP11-1099M24.8, AC007389.2,
RP11-474L23.3, KATNBL1P2, ALG1L10P, AC008753.3, PDCL3P3, NACAP2, MTATP6P3, RP1-47A17.1, MTND4P35, ACAT2, RP11-366M4.2, KARS1, C22orf31, CTD-2528L19.4, TSEN15, RP1-145M24.1, RPS26P55, GPS2P2, CASP3, PPIH, TGM5, OSTF1P1, ATP5F1BP1, CCL22, RP11-115C21.4,
RP11-307P22.1, RP11-69M1.4, RP11-166B14.1, CCDC74B, PIGFP2, SLC25A39P1, PPP2R3C, INSM2, RPL7AP71, FTLP1, RPS16P9, SETP20, PSMD11, IL27, HMGN2P8, KRT8P45, RP11-115A15.2, SNRPD2P2, RPL23AP21, TIGD4, AL590763.5, ASB2, IGHEP2, RPS7P8, AC013470.6,
GDAP1, KCNN1, RPL12P30, MUSK, RP11-170L3.4, CEP15, PRPF6, SLC25A5P7, AC007679.4, ATP5MC1P4, RP11-224O19.4, MZT1, MTFR2, RP11-123J14.1, GGTLC2, MINAR1, ARF4P1, SRSF10P1, MAD2L2, MPP1, GAPDHP58, RP11-162O14.1, RP11-162O14.2, CTAGE11P, LTA
